# 8-oxo-7,8-dihydroguanine DNA N-glycosylase activity

Organism: Mus musculus
Source: Gene Ontology annotations
Aspect: molecular function
Evidence codes: IBA biological aspect of ancestor; IEA electronic annotation; IMP mutant phenotype; ISO sequence orthology

Catalysis of the removal of 8-oxo-7,8-dihydroguanine bases by cleaving the N-C1' glycosidic bond between the oxidized purine and the deoxyribose sugar.

Genes annotated directly (2):
- Mutyh (mutY DNA glycosylase): enables, IBA
- Ogg1 (8-oxoguanine DNA-glycosylase 1): enables, IMP PMID:12447686; IEA; IBA; ISO

Identifier: GO:0034039
Synonyms: 8-oxoG DNA N-glycosylase activity
Parent terms: is a oxidized purine nucleobase lesion DNA N-glycosylase activity
